Organism: Homo sapiens
Source: Enrichr library Reactome Pathways 2024
Set type: genes taking part in a curated pathway
Resource: https://reactome.org/download-data

Genes (39):
NUP107, NUP133, NUP155, XPO1, NUP88, NS, NUP43, NUP93, RAE1, POM121C, NUP188, PNP, BLOC1S6, NUP50, NUP98, PBRM1, SEC13, RAN, M, NUP214, POM121, NDC1, NUP62, NUP37, NUP85,
RANBP2, NUP205, NUP210, AAAS, NUP160, SEH1L, NUP35, TPR, NUP58, HSPA1A, NUP54, NUP42, NUP153, PB2

Gene list: Export Of Viral Ribonucleoproteins From Nucleus
